GO term: chemoattractant activity
Species: Mus musculus
Database: Gene Ontology annotations
Description: Providing the environmental signal that initiates the directed movement of a motile cell or organism towards a higher concentration of that signal.
Identifier: GO:0042056
Parent terms: is a receptor ligand activity
Child terms with annotated genes: chemoattractant activity involved in axon guidance (2)
Aspect: molecular function
Evidence codes: IBA biological aspect of ancestor; IDA direct assay; IEA electronic annotation; IMP mutant phenotype; ISO sequence orthology; ISS sequence or structural similarity

Genes annotated directly (14):
- Alkbh1 (alkB homolog 1, histone H2A dioxygenase): enables, IDA PMID:16860792
- Bmp4 (bone morphogenetic protein 4): enables, ISS; IEA; ISO
- Ccl2 (C-C motif chemokine ligand 2): enables, IMP (part of chemokine (C-C motif) ligand 2 signaling pathway; occurs in artery) PMID:19164781
- Ccl3 (C-C motif chemokine ligand 3): enables, ISS; ISO
- Defb14 (defensin beta 14): enables, IDA (occurs in peritoneal cavity) PMID:18167348; IBA
- Fgf10 (fibroblast growth factor 10): enables, IDA (occurs in left lung epithelium) PMID:15531758; IDA (occurs in right lung epithelium) PMID:15531758; IDA (occurs in epithelial cell of lung; occurs in lung) PMID:16169547; IDA (occurs in epithelial cell; occurs in hindgut epithelium) PMID:16308329; 3 more
- Fgf8 (fibroblast growth factor 8): enables, ISO; IEA
- S100a7a (S100 calcium binding protein A7A): enables, IDA (occurs in leukocyte) PMID:21148126
- Saa3 (serum amyloid A 3): enables, IDA PMID:18820689
- Scg2 (secretogranin II): enables, ISS; IBA; IEA; ISO
- Vegfa (vascular endothelial growth factor A): enables, IDA (occurs in retinal ganglion cell; part of retinal ganglion cell axon guidance) PMID:21658587; ISS; IBA; ISO; 1 more
- Vegfb (vascular endothelial growth factor B): enables, IBA; ISO
- Vegfc (vascular endothelial growth factor C): enables, IBA; IEA; ISO
- Vegfd (vascular endothelial growth factor D): enables, IBA; IEA; ISO

Genes annotated directly: enables, ISO (6):
App, Ccl6, Ccl9, Lgals3, Ntf3, Pdgfb

Genes annotated directly: enables, IBA (8):
- Defb3 (defensin beta 3)
- Defb33 (defensin beta 33)
- Defb4 (defensin beta 4)
- Defb5 (defensin beta 5)
- Defb6 (defensin beta 6)
- Defb7 (defensin beta 7)
- Defb8 (defensin beta 8)
- Pgf (placental growth factor)

Genes annotated directly: enables, IEA; ISO (11):
- Ccl5 (C-C motif chemokine ligand 5)
- Colec10 (collectin sub-family member 10)
- Cx3cl1 (C-X3-C motif chemokine ligand 1)
- Cxcl10 (C-X-C motif chemokine ligand 10)
- Cxcl17 (C-X-C motif chemokine ligand 17)
- Fgf2 (fibroblast growth factor 2)
- Fgf7 (fibroblast growth factor 7)
- Hgf (hepatocyte growth factor)
- Hmgb2 (high mobility group box 2)
- Mif (macrophage migration inhibitory factor (glycosylation-inhibiting factor))
- S100a4 (S100 calcium binding protein A4)

Further genes annotated to more specific terms (2):
Wnt5a Wnt7b
